Organism: Caenorhabditis elegans
Source: WormBase phenotype annotations

Genes whose perturbation gives this phenotype (79):
- oxy-4 (putative cytosolic Fe-S cluster assembly factor oxy-4): (allele) WBPaper00033040
- nlg-1 (Carboxylesterase type B domain-containing protein;Neuroligin-1): (allele) WBPaper00035615
- gst-10 (Glutathione S-transferase P 10;glutathione transferase): (RNAi) WBPaper00031473
- spr-1 (REST corepressor spr-1): (allele) WBPaper00045043
- scc-1 (Sister chromatid cohesion protein 1): (RNAi) WBPaper00034757
- lbp-9 (Cytosolic fatty-acid binding proteins domain-containing protein;Fatty acid-binding protein homolog 9): (RNAi) WBPaper00027616
- spr-4 (Suppressor of presenilin protein 4): (allele) WBPaper00045043; (RNAi) WBPaper00045043
- clk-1 (NADPH-dependent 3-demethoxyubiquinone 3-hydroxylase, mitochondrial): (allele) WBPaper00046786
- Y47D3A.35 (ncRNA): (RNAi) WBPaper00027616
- dpy-9 (Nematode cuticle collagen N-terminal domain-containing protein): (allele) WBPaper00061220; (RNAi) WBPaper00061220
- rpl-36 (Large ribosomal subunit protein eL36): (RNAi) WBPaper00043917
- sod-1 (Superoxide dismutase): (RNAi) WBPaper00045043
- aak-2 (5'-AMP-activated protein kinase catalytic subunit alpha-2): (allele) WBPaper00031692; (RNAi) WBPaper00037741
- fmo-4 (Flavin-containing monooxygenase): (RNAi) WBPaper00034757
- lir-1 (BED-type domain-containing protein;LIn-26 Related): (RNAi) WBPaper00061724
- daf-18 (Phosphatidylinositol 3,4,5-trisphosphate 3-phosphatase and dual-specificity protein phosphatase daf-18): (RNAi) WBPaper00037741
- spr-3 (Suppressor of presenilin protein 3): (allele) WBPaper00045043
- dcr-1 (Death-promoting deoxyribonuclease): (RNAi) WBPaper00037741
- dpy-10 (Cuticle collagen dpy-10): (RNAi) WBPaper00061220
- frpr-18 (FMRFamide peptide receptor frpr-18): (allele) WBPaper00065376
- daf-16 (Forkhead box protein O): (allele) WBPaper00035510; (RNAi) WBPaper00037741
- R13H8.3 (ncRNA): (allele) WBPaper00035510
- F17A9.4 (NADH:flavin oxidoreductase/NADH oxidase N-terminal domain-containing protein): (RNAi) WBPaper00034757
- Y73B3A.20 (uncharacterized protein): (RNAi) WBPaper00031692
- dbd-5 (uncharacterized protein): (RNAi) WBPaper00006039
- dve-1 (Homeobox protein dve-1): (RNAi) WBPaper00035483
- dpy-8 (Nematode cuticle collagen N-terminal domain-containing protein): (allele) WBPaper00061220; (RNAi) WBPaper00061220
- mev-1 (Succinate dehydrogenase cytochrome b560 subunit, mitochondrial): (allele) WBPaper00031296
- par-4 (Serine/threonine-protein kinase par-4): (RNAi) WBPaper00031692
- ubh-3 (Ubiquitin carboxyl-terminal hydrolase): (RNAi) WBPaper00027616
- aakb-2 (Association with the SNF1 complex (ASC) domain-containing protein): (RNAi) WBPaper00027616
- haps-1 (Essential protein Yae1 N-terminal domain-containing protein): (allele) WBPaper00064919
- phb-2 (Mitochondrial prohibitin complex protein 2): (RNAi) WBPaper00035277; (RNAi) WBPaper00006039
- T07D3.11 (ncRNA): (allele) WBPaper00061892
- gpx-7 (Glutathione peroxidase): (RNAi) WBPaper00034757
- rad-8 (Reticulon-4-interacting protein 1, mitochondrial): (allele) WB:WBVar00089079
- tra-3 (Calpain-5): (RNAi) WBPaper00031025
- phb-1 (Mitochondrial prohibitin complex protein 1): (RNAi) WBPaper00035277
- glit-1 (Neuroligin-like protein glit-1): (allele) WBPaper00053621
- alg-1 (Protein argonaute-1): (allele) WBPaper00061892
- F56A4.3 (GST N-terminal domain-containing protein): (RNAi) WBPaper00031473
- T07D3.10 (ncRNA): (allele) WBPaper00061892
- pdtf-1 (Permeability-Determining Transcription Factor): (RNAi) WBPaper00061724
- abtm-1 (ABC transmembrane type-1 domain-containing protein;Iron-sulfur clusters transporter ABCB7, mitochondrial): (RNAi) WBPaper00038292
- pha-4 (Defective pharyngeal development protein 4): (RNAi) WBPaper00037741
- T14B4.19 (Tantalus domain-containing protein): (allele) WBPaper00061220; (RNAi) WBPaper00061220
- blmp-1 (B lymphocyte-induced maturation protein 1 homolog): (RNAi) WBPaper00061220
- bli-4 (Endoprotease bli-4): (RNAi) WBPaper00061220
- gsr-1 (Glutathione reductase, mitochondrial): (allele) WBPaper00049591; (RNAi) WBPaper00042271
- R13H8.5 (ncRNA): (allele) WBPaper00035510
- gsto-1 (Glutathione transferase omega-1): (RNAi) WBPaper00031042
- alg-2 (Protein argonaute-1): (allele) WBPaper00061892
- dpy-7 (Cuticle collagen dpy-7): (allele) WBPaper00061220; (RNAi) WBPaper00061220
- cbp-1 (Protein cbp-1): (RNAi) WBPaper00035483
- ctl-2 (Peroxisomal catalase 1): (RNAi) WBPaper00034757
- R13H8.6: (allele) WBPaper00035510
- cup-4 (Acetylcholine receptor-like protein cup-4): (RNAi) WBPaper00034757
- prdx-2 (Peroxiredoxin prdx-2): (RNAi) WBPaper00027616
- lbp-6 (Fatty acid-binding protein homolog 6): (RNAi) WBPaper00027616
- ubh-1 (Ubiquitin carboxyl-terminal hydrolase): (RNAi) WBPaper00027616
- prdx-3 (putative peroxiredoxin prdx-3): (RNAi) WBPaper00027616
- mev-2: (allele) WB:WBVar00088258
- lec-10 (Galectin): (allele) WBPaper00035510
- nlp-7 (Neuropeptide-like protein 7): (RNAi) WBPaper00034757
- hsf-1 (Heat shock transcription factor hsf-1): (RNAi) WBPaper00035483; (RNAi) WBPaper00037741
- gad-3 (putative aldehyde oxidase gad-3): (RNAi) WBPaper00034757
- aakb-1 (5'-AMP-activated protein kinase subunit beta-1): (RNAi) WBPaper00027616
- frh-1 (Frataxin, mitochondrial): (RNAi) WBPaper00028282
- skn-1 (BZIP domain-containing protein;Protein skinhead-1): (RNAi) WBPaper00034757; (RNAi) WBPaper00037741; (RNAi) WBPaper00061892
- algn-2 (Alpha-1,3/1,6-mannosyltransferase ALG2): (RNAi) WBPaper00027616
- nnt-1 (NAD(P) transhydrogenase, mitochondrial): (allele) WBPaper00025185
- cpl-1 (Cathepsin L-like): (RNAi) WBPaper00031025
- atfs-1 (Stress activated transcription factor atfs-1): (RNAi) WBPaper00043917
- bar-1 (Beta-catenin/armadillo-related protein 1): (allele) WBPaper00025199
- pdi-2 (Protein disulfide-isomerase 2): (RNAi) WBPaper00061220
- pifk-1B (Phosphatidylinositol 4-kinase beta): (RNAi) WBPaper00043917
- lbp-4 (Fatty acid-binding protein homolog 4): (RNAi) WBPaper00027616
- rhi-1 (putative rho GDP-dissociation inhibitor): (RNAi) WBPaper00027616
- cyp-14A2 (CYtochrome P450 family): (RNAi) WBPaper00034757

Phenotype: paraquat hypersensitive
Animals respond to paraquat at a lower concentration or a shorter exposure compared to control animals.
Identifier: WBPhenotype:0000462
Parent terms: is a paraquat response variant; is a chemical hypersensitive
